Organism: Schizosaccharomyces pombe
Source: Gene Ontology annotations
Aspect: cellular component
Evidence codes: IDA direct assay; ISO sequence orthology

Genes annotated directly (2):
- mmb1 (mitochondrial microtubule binder Mmb1): is active in, IDA PMID:21856157
- cab5 (dephospho-CoA kinase): is active in, ISO

GO term: extrinsic component of mitochondrial outer membrane
The component of a mitochondrial outer membrane consisting of gene products and protein complexes that are loosely bound to one of its surfaces, but not integrated into the hydrophobic region.
Identifier: GO:0031315
Parent terms: is a extrinsic component of organelle membrane; part of mitochondrial outer membrane
